CHiP JARID2-20064375
Mus musculus, Enrichr library ESCAPE

Study: PMID:20064375
Set type: gene sets from embryonic stem cell studies: binding targets, perturbation responses, interactions and screen hits
Resource: http://www.maayanlab.net/ESCAPE/

Genes (1116):
2510009E07Rik, 40425, 40427, 6330500D04RIK, 9030612E09Rik, A730035I17Rik, Loricrin, AB041550, Abtb2, Ccr9, Adam12, Adamts19, Adamts2, Adamts5, Adamts1, Adcy1, Adcy5, Adcy6, Adcy7, Adcy8, Adcyap1r1, Adgra2, Adgrb1, Adgrb2, Adgrl3, Adora1,
Adra1d, Adra2a, Adra2c, Adrb1, Aff2, Aff3, Agap2, AI314831, AI427122, AI464131, AI646023, AIM1, Ajap1, Ajm1, Ak5, Aldh1a2, Alx1, Alx3, Alx4, Amer2, Amn, Ank1, Ankrd33b, Ankrd34b, Ankrd44,
Ankrd63, Anks1b, Apba1, Apba2, Apln, App, Aqp2, Aqp5, Ar, Arhgap31, Arhgef26, Arx, Ascl1, Ascl2, Asic2, Bnc1, Astl, Astn2, Atg9b, Atoh1, Atoh8, Atp10a, Atp2b3, Atp8b1, Atxn1, Avpr1a,
AW146242, AW548124, B3gat2, B3gnt6, B4galnt1, Barhl1, Barhl2, Barx1, Barx2, Baz1a, BC020535, BC021891, BC061194, BC062109, Bcan, Bcl11a, Bcl11b, Bcl2, Bcor, Bdnf, Bhlha9, Bhlhe22, Bhlhe23, Bhlhe41, Bicc1,
Bmi1, Bmp1, Bmp2, Bmp6, Bmp7, Bmper, Bsx, C1ql1, C1ql2, C1ql3, C1qtnf4, C2cd4d, Ca15, Ca7, Cables1, Cabp7, Cachd1, Cacna1c, Cacna1e, Cacna1i, Cacna2d1, Cacna2d3, Cacnb2, Cacnb4, Cacng4,
Cadps2, Caln1, Camk2b, Camk4, Cbfa2t3, Cbln1, Cbln2, Cbln4, Cbx4, Cbx8, Ccdc177, Ccdc3, Ccdc92, Ccno, Cd24a, Cd83, Cdc50b, Cdh11, Cdh13, Cdh2, Cdh22, Cdh23, Cdh4, Cdh6, Cdh8,
Cdhr2, Cdk14, Cdk5r2, Cdk8, Cdkn1c, Cdkn2c, Cdx1, Cdx2, Cebpa, Celsr2, Cfap65, Cgas, Chat, Chd3, Chrdl2, Chrm3, Chrna4, Chst11, Chst2, Chst5, Chst7, Chsy3, Cilp2, Cited1, Clec2l,
Clic6, Clstn2, Cmss1, Cnih3, Cnnm1, Cnppd1, Cnr1, Cobll1, Coch, Col12a1, Col19a1, Col27a1, Col2a1, Col4a1, Col4a2, Col8a2, Colgalt2, Commd3, Cpeb2, Cpeb3, Cpne2, Cpne7, Crabp1, Crhr1, Crlf1,
Crtc3, Csf1, Csmd1, Ctnnd2, Cxcl12, Cxcl14, Cxcr4, Cxxc4, Cyp1b1, Cyp24a1, Cyp26a1, Cyp26b1, Cyp26c1, D11BWG0517E, D430041D05Rik, Dach1, Ddn, Deaf1, Dgki, Dhh, Dio3, Dio3os, Dipk1c, Disc1, Dlgap2,
Dlk1, Dlk2, Dll1, Dll4, Dlx1, Dlx1as, Dlx2, Dlx3, Dlx6, Dlx6os1, Dlx6os2, Dmbx1, Dmrt2, Dmrt3, Dmrta1, Dmrta2, Dnaja4, Dnajc22, Doc2b, Dock10, Dock8, Dpf3, Dqx1, Drd4, Drd5,
Drgx, Dscam, Dtx1, Dusp15, Dusp2, Ebf1, Ebf2, Ecel1, Efna5, Egr2, Egr3, Egr4, Ehbp1, Eif5, Elfn1, Elfn2, Emilin3, Emx1, Emx2, Emx2os, En1, En2, Enpp1, Entrep2, Eomes,
Epb41, Nbl1, Epha5, Epha6, Epha7, Erbb4, Espn, Esrrb, Eva1c, Evx1, Evx2, Eya4, Fam110d, Fam163a, Fam181b, Fam217b, Fam53b, Fam78a, Faxc, Fbn1, Fbn2, Fbxl3, Fbxl8, Fbxo41, Fcrlb,
Fev, Fezf2, Ffar4, Fgf12, Fgf16, Fgf3, Fgf5, Fgf8, Fgf9, Fgfr3, Fhdc1, Fibcd1, Fign, Fjx1, Fli1, Flrt2, Flt1, Flt3, Fmnl1, Fndc5, Foxa1, Foxa2, Foxb1, Foxb2, Foxc1,
Foxc2, Foxd1, Foxd2, Foxd4, Foxe1, Foxe3, Foxf1, Foxf2, Foxg1, Foxi3, Foxl1, Foxl2, Foxl2os, Foxo6, Foxq1, Fras1, Frat1, Frem2, Frmd4a, Frzb, Fst, Fstl4, Fut4, Fzd1, Fzd2,
Fzd9, Gab2, Gabbr2, Gabra1, Gabra2, Gabra5, Gad1, Gad2, Gal3st1, Galnt14, Galnt16, Galnt17, Galnt3, Galnt6, Gas1, Gata2, Gata3, Gata3os, Gata4, Gata5, Gata6, Gbx1, Gbx2, Gdf6, Gdf7,
Gdnf, Gfi1, Gfra1, Gfra2, Gfra4, Ghsr, Gja3, Gjb2, Gjc2, Gjd3, Glis1, Glis3, Glrb, Gm266, Gm2670, Gm5069, Gm5089, Gnai1, Gnal, Gnas, Gp1bb, Gp5, Gpr101, Gpr150, Gpr176,
Gpr25, Gpr27, Gpr50, Gpr88, Gprin1, Grb10, Grem1, Grid1, Grid2, Grin2a, Grin2b, Grin2d, Grm6, Grm8, Grwd1, Gsc, Gsc2, Gsg1l, Gsx1, Gsx2, Gxylt2, H2-Ab1, H2-K1, H2-Q10, Hand1,
Hand2, Hapln4, Has2, Has2os, Has3, Hcn4, Hdgfl3, Hecw2, Helt, Hes5, Heyl, Hhipl1, Hic1, Hivep2, Hivep3, Hlx, Hmga2, Hmx1, Hmx2, Hmx3, Homer2, Hoxa10, Hoxa11, Hoxa11os, Hoxa13,
Hoxa2, Hoxa3, Hoxa4, Hoxa5, Hoxa6, Hoxa7, Hoxa9, Hoxb2, Hoxb3, Hoxb4, Hoxb5, Hoxb6, Hoxb7, Hoxb8, Hoxb9, Hoxc11, Hoxc12, Hoxc5, Hoxc6, Hoxc8, Hoxc9, Hoxd1, Hoxd10, Hoxd11, Hoxd12,
Hoxd13, Hoxd3, Hoxd4, Hoxd8, Hoxd9, Hr, Hrk, Hs3st2, Hs3st3a1, Hs3st3b1, Hs6st2, Hs6st3, Hsf4, Hspa2, Htr1b, Htr6, Htr7, Htra1, Htra4, Ier5, Igf2, Igf2bp2, Igf2os, Igfbp5, Igfbpl1,
Igsf21, Ihh, Ikzf1, Ikzf3, Inhbb, Inpp5a, Insm1, Insm2, Insrr, Insyn1, Iqsec3, Irf2, Irf5, Irx1, Irx2, Irx3, Irx4, Irx5, Isl1, Isl2, Ism1, Itpkb, Itpripl2, Jag1, Jhy,
Jph2, Jph3, Kazald1, Kbtbd13, Kcna1, Kcna2, Kcna3, Kcnc1, Kcnc2, Kcnc4, Kcnd2, Kcnd3, Kcng3, Kcnj4, Kcnk10, Kcnk12, Kcnk13, Kcnk9, Kcnma1, Kcnq5, Kcns1, Kctd1, Kctd12, Kctd8, Kdr,
Kif26a, Kif26b, Kirrel3, Kl, Klf14, Klhl14, Klhl23, Klhl31, Mafa, Klrg2, L3mbtl3, Larp1b, Lats2, Lbx1, Nrl, Lef1, Lfng, Lhfpl3, Lhx1, Lhx2, Lhx3, Lhx4, Lhx5, Lhx6, Lhx8,
Lhx9, Lin7a, Lingo1, Tbx1, Lmo2, Lmo4, Lmx1a, Lmx1b, LOC545291, Lonrf3, Lpar3, Lrrn4, Lrfn5, Lrp2, Lrrc7, Lrrfip1, Lrrk1, Ltb4r2, Ltk, Lyl1, Lypd1, Lypd6b, Lysmd2, Macir, Macrod1,
Macroh2a2, Maf, Mafb, Maml3, Mamld1, Man1a, Man1c1, Ebf3, Mcc, Mcidas, Mdga1, Mdga2, Mecom, Megf11, Meioc, Meis2, Mesp1, Metap1d, Mfhas1, Mfsd2a, Mfsd6, Mixl1, Mllt3, Mmp15, Mn1,
Mnx1, Mrap2, Mroh5, Msx1, Msx2, Msx3, Myrip, N28178, Nat8l, Nbea, Ncan, Nckap5, Ncs1, Ndnf, Necab2, Nefh, Nefl, Negr1, Nell1, Nell2, Nes, Neto1, Neurl1b, Neurod2, Neurog1,
Neurog2, Nexn, Nfatc1, Nfia, Nfix, Nhlh2, Nhs, Nin, Nkd1, Nkx1-2, Nkx2-1, Nkx2-2, Nkx2-3, Nkx2-4, Nkx2-5, Nkx2-6, Nkx3-2, Nkx6-1, Nkx6-2, Nlgn1, Nog, Nol4, Nol4l, Npas2, Npas3,
Npcd, Npnt, Npr1, Npr3, Nptx1, Nptx2, Nptxr, Nr2e1, Nr2f1, Nr2f2, Nr4a2, Nr4a3, Nr5a1, Nrg3, Nrp1, Nrp2, Nrxn1, Nrxn2, Nsg1, Nt5e, Ntn1, Ntn4, Ntng1, Ntng2, Ntrk1,
Ntrk2, Nxph1, Nyx, Ocln, Olig1, Olig2, Olig3, Onecut1, Onecut2, Onecut3, Oprd1, Or2i1, Osbp2, Osbpl6, Osgin1, Osmr, Osr2, Otp, OTTMUSG00000009974, OTTMUSG00000015750, Otud7a, Otx1, Ovol1, Ovol2, Oxt,
Oxtr, P3h2, Pank4, Pappa, Paqr9, Pard3b, Parp12, Parp8, Pax1, Pax2, Pax3, Pax5, Pax6, Pax6os1, Pax7, Pax8, Pax9, Pcdh1, Pcdh10, Pcdh17, Pcdh19, Pcdh7, Pcdh8, Pcdha1, Pcdha10,
Pcdha11, Pcdha12, Pcdha2, Pcdha3, Pcdha4, Pcdha5, Pcdha6, Pcdha7, Pcdha8, Pcdha9, Pcdhac1, Pcdhac2, Pde10a, Pde3a, Pde3b, Pde8b, Pdgfra, Pdzrn3, Peli2, Penk, Pfdn4, Pgr, Phox2b, Phpt1, Pitpnm3,
Pitx1, Pitx2, Pkib, Pknox2, Pkp1, Plcb2, Plcg2, Plcl1, Plcl2, Pld5, Plekha2, Plekhg3, Plpp4, Plppr5, Plxna4, Plxnc1, Plxnd1, Popdc3, Pou3f1, Pou3f2, Pou3f3, Pou4f1, Pou4f2, Pparg, Ppm1h,
Ppm1l, Ppp1r14c, Ppp1r1b, Ppp1r3d, Ppp1r42, Ppp1r9b, Ppp2r2c, Prdm12, Prdm13, Prdm16, Prdm6, Prex2, Prickle1, Prkd1, Prkg1, Prkg2, Rax, Prmt8, Prok2, Prox1, Prr16, Prr18, Prrt4, Prrx1, Prss12,
Prtg, Psd, Ptf1a, Ptger3, Ptger4, Ptgr3, Pth1r, Pthlh, Ptprd, Ptprm, Ptprt, Ptpru, Ptx3, PUNC, Pxdc1, Rab11fip4, Rab3ip, Ralgapa1, Ralyl, Rap1gap2, Rasal3, Rasd2, Rasef, Rasgef1c, Rasgrf1,
Rassf5, Reln, Ret, Retreg2, Rftn1, Rgl1, Rgs10, Rgs6, Rgs7bp, Rhbdl3, Rhobtb1, Rims1, Cck, Ripk4, Ripply2, Rnf150, Rnf220, Rprml, Rspo1, Rspo3, Rtn4r, Rtn4rl1, Rtn4rl2, Runx1t1, Runx2,
Runx3, Ryr1, S1pr5, Sall3, Samd4, Samd5, Sarm1, Satb1, Satb2, Scara3, Scarf2, Scn4b, Scn8a, Scrt1, Scube2, Sdk2, Sel1l3, Sema3d, Sema5b, Sema6a, Sez6l, Sfi1, Sfrp1, Sfrp5, Sp5, Sftpc,
Sgcz, Sgk3, Sgpp1, Sh3pxd2a, Sh3rf3, Shc3, She, Shh, Shisa3, Shisa6, Shox2, Shroom1, Siah2, Sidt1, Siglec15, Sim1, Sim2, Six2, Six3, Six3os1, Six6, Skor1, Skor2, Slc16a2, Slc18a3,
Slc1a2, Slc22a23, Slc24a2, Slc24a4, Slc25a21, Slc26a4, Slc2a13, Slc30a3, Slc32a1, Slc35d3, Slc39a8, Slc41a2, Slc43a1, Slc44a5, Slc4a4, Slc60a1, Slc6a11, Slc6a2, Slc6a20a, Slc6a4, Slc7a2, Slc8a1, Slc8a3, Slc9a2, Slco3a1,
Slit2, Slit3, Slitrk5, Smad9, Smarca2, Smarcd3, Smg6, Snap91, Snph, Sntb1, Sobp, Sorcs1, Sorcs3, Sos2, Sost, Sowaha, Sowahd, Sox1, Sox17, Sox18, Sox21, Sox3, Sox6, Sox7, Sox9,
Sp8, Sp9, Spata24, Speg, Sphk1, Spock1, Spon1, Sptbn2, Srcin1, Srrm3, Ssbp2, Sstr1, Sstr4, St3gal6, St6gal2, St8sia2, St8sia6, Stk39, Stxbp6, Syndig1l, Syt10, Syt12, Syt6, Tacstd2, Tafa2,
Tal1, Tank, Tbc1d1, Tbc1d2, Tbc1d4, Tbr1, Tbx15, Tbx18, Tbx2, Tbx20, Tbx21, Tbx4, Tdrd6, Tesc, Tfap2a, Tfap2e, Tgfb2, Tgfbr3, Thrb, Tlcd4, Tll1, Tlx1, Tlx2, Tlx3, Tmcc3,
Tmeff2, Tmem121b, Tmem132d, Tmem132e, Tmem163, Tmem171, Tmem178, Tmem229a, TMEM28, Tmem54, Tmem59l, Tmtc1, Tnfaip2, Tnfrsf11a, Tnfsf11, Tpm1, Trhde, Tril, Trim47, Trio, Trnp1, Trp73, Trpc3, Tshz1, Tshz3,
Tspan18, Tspan5, Ttc6, Twist1, Twist2, Ubd, Ugt8a, Unc5b, Unc5c, Uncx, Vash2, Vav3, Vax1, Vax2, Vax2os, Veph1, Vgll2, Vstm2b, Vstm4, Vsx1, Vwa2, Vwc2, Wnk2, Wnt1, Wnt10a,
Wnt10b, Wnt11, Wnt2b, Wnt3a, Wnt5a, Wnt5b, Wnt6, Wnt7a, Wnt7b, Wnt8b, Wnt9b, Wrap73, Wscd1, Wscd2, Wt1, Zbtb16, Zbtb7c, Zdhhc14, Zeb2, Zfhx4, Zfp316, Zfp385b, Zfp423, Zfp467, Zfp503,
Zfp536, Zfp664, Zfp703, Zfp800, Zfp804a, Zfpm1, Zfpm2, Zhx2, Zic1, Zic2, Zic4, Zic5, Zmiz1
